PMC9643577-Table1.XLSX-Down-male-Gene Symbol
Homo sapiens, Enrichr library Rummagene signatures

Study: PMC9643577
Set type: gene sets mined from supplementary tables of open-access papers
Resource: https://rummagene.com/

Labelled down (400):
AASS, ABAT, ABCA5, ABCA8, ABCC8, ACACB, ACADL, ACAT1, ACSM3, ADAMTSL3, ADCY1, ADCYAP1, ADH1A, ADH1B, ADH1C, ADHFE1, ADIPOQ, AKAP7, ALB, ALDH1L2, ALKAL2, ANGPT1, ANGPTL1, ANO5, ANPEP,
AOX1, APOBEC2, APOH, APOLD1, AQP1, AQP12A, AQP12B, AQP8, ARMCX5-GPRASP2, ASB9, ATP4A, ATP8A1, AVPR1A, BACE1, BBIP1, BCL11A, BEX1, BEX2, BHLHA15, BNIP3, BRSK2, BTG2, C2CD4B, C5, C6,
C7, CA4, CACNB2, CADPS, CAMK1D, CAMK2N2, CAVIN2, CBARP, CBFA2T3, CBLN4, CBS, CCDC110, CCDC141, CCDC69, CCKBR, CCL2, CD36, CDO1, CEBPD, CFAP91, CFC1, CFC1B, CFTR, CHAC1, CHGA,
CHGB, CHRDL1, CHRM3, CHRNB3, CHST9, CIRBP, CLU, CNKSR2, COCH, COL4A3, COLEC11, CPA3, CPE, CRAT, CRH, CTH, CTNND2, CTRL, CTTNBP2, CUZD1, CXCL12, CYB5A, CYP39A1, CYP4V2, CYS1,
DAPL1, DCDC2, DCLK1, DHRS2, DLK1, DMD, DNASE1, DPEP1, DPP10, DPT, DTNA, DZIP1, EBF1, ECE2, ECHDC3, ECI2, EDNRB, EEF1A1, EEF1A1P5, EGF, ELAPOR1, ELL2, ELOVL2, EMCN, ENPP1,
ENTPD3, EPB41L4B, EPHX1, EPHX2, EPOR, ERN1, ERO1B, ERP27, ESRRG, F11, F8, FABP4, FAM107A, FAM217A, FGFR1, FGL1, FHL5, FIGN, FKBP11, FKBP5, FOSB, FREM1, FUT1, FXYD2, FYB2,
G6PC2, GAD2, GALNT16, GAMT, GAS2, GATM, GC, GCAT, GDF10, GHR, GKAP1, GLS2, GMNN, GNAS, GNMT, GP2, GPAM, GPC3, GPHA2, GPM6A, GPM6B, GPR155, GPRASP2, GPX3, GRB10,
GSTA1, GSTA2, GSTA3, GSTA5, GUCY1A2, HBA1, HBA2, HBB, HBD, HEYL, HOGA1, HOMER2, HPN, HS6ST2, IAPP, ID4, IFRD1, IGFBP2, IGFN1, INS, ITIH4, ITIH5, JADE1, KCNAB1, KCNJ16,
KCNJ5, KCNJ8, KCNK3, KIF1A, KIRREL2, KLB, KLF15, KLHL13, KLK1, LARP1B, LEFTY1, LGALS2, LIFR, LMO3, LONRF2, LPAR3, LYVE1, MAMDC2, MAP2, MAT1A, MCOLN3, MGAT4A, MKNK1, MMRN1, MPP7,
MPPED2, MPV17L, MT1X, MT2A, MTUS2, MUC15, MYCL, MYCLP1, MYRIP, NANOS1, NEDD4L, NEGR1, NEURL3, NEUROD1, NEXMIF, NIBAN1, NPTX2, NPY1R, NR5A2, NRCAM, NRTN, NTRK2, NUAK2, NUCB2, NUPR1,
OGN, OLFM1, P2RX1, PAIP2B, PAK3, PAX6, PCDH17, PCDH9, PCDHB4, PCDHB5, PCSK1, PCSK2, PDCD4, PDE3B, PDE8B, PDGFD, PDIA2, PDK4, PDZK1, PDZK1P1, PEBP4, PELI2, PEX5L, PGBD5, PKHD1,
PLCB1, PLCE1, PLCXD3, PLIN5, PLTP, PM20D1, PNLIPRP1, PNLIPRP2, PON3, PPP1R1A, PPP2R2D, PRDX4, PRKAR2B, PRLR, PROX1, PSAT1, PSMD6, PTGER3, PTGER4, PTPRN2, PTPRS, PTX3, PWWP3B, RAB26, RAB39B,
RARRES2, RASD1, RASIP1, RBM20, RBP1, RBPJL, RCAN2, RGN, RHOBTB3, RNASE1, RNF144A, RNF212, RPL31, RYR2, SATB1, SCARA5, SCG2, SCG3, SCG5, SCGN, SCN7A, SEC11C, SEL1L, SEMA6D, SERPINA5,
SERPINA6, SERPINI1, SERPINI2, SETBP1, SFRP1, SFRP5, SFTPC, SGK1, SIDT2, SIGLEC10, SIGLEC11, SIGLEC16, SIK2, SIM1, SLC16A10, SLC16A7, SLC17A4, SLC1A2, SLC25A15, SLC25A27, SLC25A45, SLC30A2, SLC30A8, SLC38A4, SLC39A5,
SLC39A8, SLC41A1, SLC43A1, SLC4A4, SLC7A2, SORBS2, SOX15, SOX6, SPAG4, SPIDR, SPX, SRPX, SSR4, SST, ST3GAL3, STC2, STXBP6, SV2B, SYBU, SYT4, TCEA3, TENT5C, TEX11, TFPI2, TGFBR3,
TLCD4, TMED6, TMEM131L, TMEM170B, TMEM52, TMEM97, TP53INP1, TPCN2, TPST2, TRHDE, TRIM50, TSPAN7, TTN, TTR, TUSC3, TXNL1, USP9Y, VAV3, VEPH1, VLDLR, WNK2, XBP1, ZBTB16, ZMAT1, ZNF704
